Gene set: ZBTB24 human tf ARCHS4 coexpression
Species: Homo sapiens
Database: Enrichr library ARCHS4 TFs Coexp
Set type: genes whose expression correlates most with the named gene across public RNA-seq samples
Resource: http://amp.pharm.mssm.edu/archs4

Genes (299):
CYTH1, RP11-564A8.8, RASAL3, EP300, SOCS4, WAPL, UHMK1, MED26, NLRC5, SERBP1, RBL1, MGA, FCMR, RUNX3, TOPORS, DDX3X, SMARCC1, WDR77, ZNF800, NFATC1, JMJD1C, AEN, CD74, CEBPZ, EDEM1,
MCMBP, LY75, URB2, SP140, CARMIL2, ARFGEF1, ZNF831, ETS1, IKZF3, CNOT1, DOCK2, BIRC6, BCL2, NUP210, DDX18, GJC3, REST, WDR26, MS4A1, SP3, PIKFYVE, OTULIN, RASGRP2, IRF4, NFE2L3,
PGAM1P7, FNBP4, BLK, IGHD, PDE7A, SLC7A6, SEPTIN6, RCSD1, RRP1B, ZNF808, BRD2, RCC2, GGA2, SETX, BTLA, IRF5, CNTRL, AKNA, DOCK10, SFMBT2, NUP50, ANAPC1, WDR43, TRAPPC10, SLC25A43,
MED13, PNISR, TCL1A, GRAPL, BMF, FNBP1, TRIM38, JADE1, MED13L, PAX5, LMNB1, NUFIP2, FCRL3, CHD9, NOP14, ITSN2, DOCK8, PHF3, MKRN1, RUBCNL, MYSM1, PPTC7, ITK, RBM12, CYB561D1,
RANBP2, RASGRP1, CDK12, RESF1, ZNF318, UBA2, GVINP1, PRR14L, DYRK1A, BCOR, CTB-133G6.1, HASPIN, NUP205, SNRK, ITGA4, CIITA, RP11-488L18.4, NSD1, BLNK, UBTF, ZBTB1, ANKRD33B, GPR174, CCNA2, EMB,
PTAR1, KPNB1, HNRNPF, SMCHD1, NOLC1, CDC25A, LEF1, PDCD11, SLC38A1, MCM9, BUB1B, KIAA0040, MTCO1P28, PCF11, SCAF8, PRKDC, PTBP3, TRIP12, XRCC5, JARID2, HVCN1, TLR10, C21orf91, KLHL15, FCRLA,
RIF1, PRKCB, CYLD, UBE3C, DDX21, ATP11B, SYK, USP7, RBM15, ASXL2, PIK3CD, JADE2, BTAF1, CCDC88C, CD79A, EXOC8, MYCBP2, RASA2, CD37, CD19, TET2, HEATR1, ARHGAP30, PPP4R3A, MYO1G,
KDM2A, ATP2A3, CD22, ELK4, AMD1, AC013264.1, PPP1R16B, PTPN6, FCRL1, SMCR8, MTMR1, LUC7L3, RNF169, IKZF1, TAF4B, PPP1CC, LNPEP, NUP153, FBL, ATM, IL16, ICE1, SP100, SPEN, G3BP1,
ATXN7, LCP1, RABGAP1L, P2RY8, SUZ12, TACC3, SF1, WDFY4, PRDM2, PMAIP1, WIPF1, CARD11, INPP5D, XPO1, ZNF207, SYNCRIP, USP34, CLEC17A, LOC440461, RELCH, HLA-DOA, KMT2C, CBL, MIS18BP1, CHML,
DDX46, TASOR2, TOPBP1, ZNF107, BAZ2A, TRMT1, HLA-DOB, MSH6, CHD8, CHD1, RUMY4, FCRL5, ENPP4, RFWD3, ARHGAP11A, P2RY10, CEP120, CHAF1A, NCKAP1L, GABPA, CHD2, SART3, LIN28A, BTK, ZNF782,
DOCK11, EPC1, RIOK1, SMG1, CTD-2207O23.3, AFTPH, RP11-244H3.4, SF3B1, TRAF5, ADAR, GPATCH4, LTV1, TMPO, STK4, TTF2, RP11-686D22.10, SRSF2, VCPIP1, DIDO1, IRF8, SFPQ, AHCTF1, KLHL11, VRTN, ZNF217,
UBR5, HLA-DMB, FCER2, OGT, IL4R, PLEKHA2, OTUD4, CCNT1, NOP2, NPM1, HNRNPU, VPS13C, DDX17, MAP3K1, E2F3, NLRC3, KIF18A, TAB2, PTPRC, TCF20, TMEM131L, NIPBL, MBNL1, TRAF3
